Organism: Homo sapiens
Source: Enrichr library GeDiPNet 2023
Set type: genes associated with a disease
Resource: http://gedipnet.bicnirrh.res.in/

Genes (13):
ATXN2, CALR, FGF2, IFNA2, JAK2, MPL, PDGFA, PDGFB, SH2B3, TET2, TGFB1, THPO, TP53

Gene list: Thrombocythemia
